ceramide glucosyltransferase activity
Aspergillus nidulans FGSC A4, Gene Ontology annotations

Catalysis of the reaction: an N-acylsphing-4-enine + UDP-alpha-D-glucose = a beta-D-glucosyl-(1<->1')-N-acylsphing-4-enine + H+ + UDP.

Identifier: GO:0008120
Parent terms: is a UDP-glucosyltransferase activity
Aspect: molecular function
Evidence codes: IBA biological aspect of ancestor; IEA electronic annotation; ISS sequence or structural similarity

Genes annotated directly (1):
- ANIA_08806 (putative ceramide glucosyltransferase): enables, IBA; IEA; ISS
